Gt1 family of udp-glycosyltransferases (UGT)
Drosophila melanogaster, FlyBase gene groups

Identifier: FBgg0000797
Parent terms: subgroup of Glycosyltransferases (GT)

Members (35):
- Ugt307A1 (UDP-glycosyltransferase family 307 member A1)
- Ugt37A3 (UDP-glycosyltransferase family 37 member A3)
- Ugt37B1 (UDP-glycosyltransferase family 37 member B1)
- Ugt316A1 (UDP-glycosyltransferase family 316 member A1)
- Ugt37C1 (UDP-glycosyltransferase family 37 member C1)
- Ugt303A1 (UDP-glycosyltransferase family 303 member A1)
- Ugt50B3 (UDP-glycosyltransferase family 50 member B3)
- Ugt35C1 (UDP-glycosyltransferase family 35 member C1)
- Ugt302E1 (UDP-glycosyltransferase family 302 member E1)
- Ugt302C1 (UDP-glycosyltransferase family 302 member C1)
- Ugt49B2 (UDP-glycosyltransferase family 49 member B2)
- Ugt49B1 (UDP-glycosyltransferase family 49 member B1)
- Ugt303B2 (UDP-glycosyltransferase family 303 member B2)
- Ugt36F1 (UDP-glycosyltransferase family 36 member F1)
- Ugt305A1 (UDP-glycosyltransferase family 305 member A1)
- Ugt35A1 (UDP-glycosyltransferase family 35 member A1)
- Ugt35E2 (UDP-glycosyltransferase family 35 member E2)
- Ugt49C1 (UDP-glycosyltransferase family 49 member C1)
- Ugt37C2 (UDP-glycosyltransferase family 37 member C2)
- Ugt37E1 (UDP-glycosyltransferase family 37 member E1)
- Ugt35D1 (UDP-glycosyltransferase family 35 member D1)
- Ugt303B3 (UDP-glycosyltransferase family 303 member B3)
- Ugt35E1 (UDP-glycosyltransferase family 35 member E1)
- Ugt36A1 (UDP-glycosyltransferase family 36 member A1)
- Ugt37A2 (UDP-glycosyltransferase family 37 member A2)
- Ugt301D1 (UDP-glycosyltransferase family 301 member D1)
- Ugt304A1 (UDP-glycosyltransferase family 304 member A1)
- Ugt35B1 (UDP-glycosyltransferase family 35 member B1)
- Ugt36D1 (UDP-glycosyltransferase family 36 member D1)
- Ugt37A1 (UDP-glycosyltransferase family 37 member A1)
- Ugt317A1 (UDP-glycosyltransferase family 317 member A1)
- Ugt36E1 (UDP-glycosyltransferase family 36 member E1)
- Ugt303B1 (UDP-glycosyltransferase family 303 member B1)
- Ugt37D1 (UDP-glycosyltransferase family 37 member D1)
- Ugt302K1 (UDP-glycosyltransferase family 302 member K1)
